Organism: Caenorhabditis elegans
Source: WormEnrichr library Coexpression Predicted GO Biological Process 2018
Set type: genes predicted for the term from their co-expression with genes already linked to it

Genes (165):
afd-1, ags-3, ain-1, ajm-1, alg-1, apa-2, apb-1, apl-1, arf-1, asd-2, atf-2, atg-2, bicd-1, C17H11.6, C56E6.2, casc-3, cbp-1, ced-11, ceh-16, ceh-20, ceh-27, ceh-32, ceh-6, cfz-2, chd-3,
cki-1, cnt-2, cog-1, coh-1, cpd-2, crb-1, cst-1, cwn-1, cwn-2, cyn-5, daf-3, dct-1, dep-1, dgn-1, dhcr-7, dlg-1, dpy-22, dpy-27, dsh-1, dys-1, eat-16, ebax-1, efn-2, egl-30, egl-5,
elks-1, elt-3, elt-6, epc-1, epg-7, ergi-3, exc-4, exc-9, eya-1, F14B4.1, F43B10.1, fox-1, ftt-2, gei-4, gldi-4, goa-1, grdn-1, ham-2, hbl-1, hid-1, his-71, hlb-1, hlh-30, hmg-1.1, hmg-1.2,
hmr-1, hrpa-2, iff-2, ina-1, jmjd-3.1, kal-1, kin-20, klc-2, ksr-1, ldb-1, let-19, let-526, let-60, let-607, lgl-1, lin-1, lin-10, lin-17, lin-39, lin-59, lin-66, lit-1, lrch-1, mab-20, madd-2,
mec-8, mig-10, mig-13, mig-15, mig-2, myrf-2, nhr-25, nsy-1, nsy-4, ntl-2.1, obr-3, pha-4, pix-1, pkn-1, plr-1, plx-2, pmk-1, pmk-3, pptr-1, pqn-80, pros-1, ptp-3, ptrn-1, puf-9, R03E9.2,
rabr-1, rgl-1, rho-1, sax-3, sdn-1, shn-1, smp-1, sor-1, sox-2, spc-1, sqst-1, sucl-1, sup-12, sup-37, syd-2, syg-2, syx-3, tag-196, tbx-2, tlp-1, toca-1, tsp-21, ttx-1, unc-112, unc-115,
unc-129, unc-130, unc-44, unc-5, unc-6, unc-62, unc-70, unc-73, unc-83, unc-84, unc-97, vab-23, vab-3, Y67D8C.9, zag-1

Gene set: positive regulation of mesodermal cell differentiation (GO:1905772)
